# negative regulation of catalytic activity

Organism: Canis lupus familiaris
Source: Gene Ontology annotations
Aspect: biological process
Evidence codes: ISS sequence or structural similarity

Any process that stops or reduces the activity of an enzyme.

Genes annotated directly (1):
- TIMP1 (TIMP metallopeptidase inhibitor 1): involved in, ISS

Further genes annotated to more specific terms (3):
AIDA, ERRFI1, SH3BP4

Identifier: GO:0043086
Synonyms: down regulation of enzyme activity; down-regulation of enzyme activity; down-regulation of metalloenzyme activity; downregulation of enzyme activity; negative regulation of enzyme activity
Parent terms: is a negative regulation of molecular function; is a regulation of catalytic activity
Child terms with annotated genes: negative regulation of kinase activity (2); negative regulation of hydrolase activity (2)
